GO term: inflammatory response to wounding
Species: Homo sapiens
Database: Gene Ontology annotations
Description: The immediate defensive reaction by vertebrate tissue to injury caused by chemical or physical agents.
Identifier: GO:0090594
Parent terms: is a inflammatory response; is a response to wounding
Child terms with annotated genes: wound healing involved in inflammatory response (5)
Aspect: biological process
Evidence codes: IDA direct assay; IEA electronic annotation; ISS sequence or structural similarity

Genes annotated directly (6):
- IL6 (interleukin 6): involved in, IDA PMID:27830702
- TNF (tumor necrosis factor): involved in, IDA PMID:27830702; IEA
- TLR3 (toll like receptor 3): involved in, IDA PMID:27830702; IEA
- MAPK9 (mitogen-activated protein kinase 9): involved in, IDA PMID:27830702; IEA
- CCR2 (C-C motif chemokine receptor 2): involved in, ISS; IEA
- NFKBIZ (NFKB inhibitor zeta): involved in, IEA

Further genes annotated to more specific terms (5):
HMOX1, F2R, HIF1A, TLR4, TGFB1
